POLR1D (Homo sapiens): relations recorded in MSigDB transcription factor motif sets

POLR1D has its expression controlled by E2F1; ETS2; MAZ; MYOD1; PAX5; REPIN1; SP1; STAT4; STAT6; TCF3; ZEB1.